Hepatitis C virus Core protein messenger RNA (HCV Core mRNA)
Therapeutic Target Database, patented-recorded target

Gene: HCV Core mRNA
Synonyms: p70 (2-191) (mRNA); p56 (2-191) (mRNA); p27 (2-191) (mRNA); gp70 (2-191) (mRNA); gp68 (2-191) (mRNA); gp35 (2-191) (mRNA); gp32 (2-191) (mRNA); NS5B (2-191) (mRNA); NS3P (2-191) (mRNA); NS1 (2-191) (mRNA); Hepacivirin (2-191) (mRNA); Genome polyprotein (2-191) (mRNA); Capsid protein C (mRNA)
Class: mRNA target
Function: Modulates viral translation initiation by interacting with HCV IRES and 40S ribosomal subunit. Also regulates many host cellular functions such as signaling pathways and apoptosis. Prevents the establishment of cellular antiviral state by blocking the interferon-alpha/beta (IFN-alpha/beta) and IFN-gamma signaling pathways and by inducing human STAT1 degradation. Thought to play a role in virus-mediated cell transformation leading to hepatocellular carcinomas. Interacts with, and activates STAT3 leading to cellular transformation. May repress the promoter of p53, and sequester CREB3 and SP110 isoform 3/Sp110b in the cytoplasm. Also represses cell cycle negative regulating factor CDKN1A, thereby interrupting an important check point of normal cell cycle regulation. Targets transcription factors involved in the regulation of inflammatory responses and in the immune response: suppresses NK-kappaB activation, and activates AP-1. Could mediate apoptotic pathways through association with TNF-type receptors TNFRSF1A and LTBR, although its effect on death receptor-induced apoptosis remains controversial. Enhances TRAIL mediated apoptosis, suggesting that it might play a role in immune-mediated liver cell injury. Seric core protein is able to bind C1QR1 at the T-cell surface, resulting in down-regulation of T-lymphocytes proliferation. May transactivate human MYC, Rous sarcoma virus LTR, and SV40 promoters. May suppress the human FOS and HIV-1 LTR activity. Alters lipid metabolism by interacting with hepatocellular proteins involved in lipid accumulation and storage. Core protein induces up-regulation of FAS promoter activity, and thereby probably contributes to the increased triglyceride accumulation in hepatocytes (steatosis). Core protein packages viral RNA to form a viral nucleocapsid, and promotes virion budding.

Drugs by highest clinical status
Patented: US10087167, Compound 4001 (inhibitor); US10087167, Compound 3002 (inhibitor); US10150740, Example 4 (inhibitor); US10150740, Example 9 (inhibitor); US8877733, 27 (inhibitor); US10087167, Compound 3003 (inhibitor); US8877733, 28 (inhibitor); US10150740, Example 1 (inhibitor)
Investigative: ISIS 11155
